microRNA set: positive regulation of canonical Wnt signaling pathway
Species: Homo sapiens
Database: miEAA, miRPathDB GO Biological process mature

microRNAs (19):
- hsa-miR-138-5p
- hsa-miR-4700-5p
- hsa-miR-16-5p
- hsa-miR-186-5p
- hsa-miR-331-3p
- hsa-miR-212-3p
- hsa-miR-574-3p
- hsa-miR-132-3p
- hsa-miR-15a-5p
- hsa-miR-34c-3p
- hsa-miR-199a-5p
- hsa-miR-133a-3p
- hsa-miR-218-5p
- hsa-miR-15b-5p
- hsa-miR-27a-3p
- hsa-miR-21-5p
- hsa-miR-200a-3p
- hsa-miR-324-5p
- hsa-miR-4272
